Organism: Homo sapiens
Source: ChEA3 tissue library, retina
Content: genes co-expressed with the factor in samples of this tissue

Co-expressed genes (300):
ZNF22, SUPT7L, ZSCAN26, ATL1, ZSCAN9, KIAA0408, WDR48, MEAF6, KMT5B, CEP15, RNF144A, ZSWIM5, ZBED5, RBM4B, TSTD2, TMEM178A, RNF38, DNALI1, EPM2AIP1, CD200, INPP5F, PTPRO, ATAT1, VPS45, BEND5,
PAIP2, KIDINS220, MAPK8, VANGL2, C2CD5, MEX3A, RNF146, RBM8A, H3-3A, ZNF322, REEP1, ZFP62, TMEM121B, TRIM24, GTF2IP4, MTERF2, STMN1, ATXN7L3B, PHC1, DACH1, ZNF502, TMTC4, RIMS3, TMEM151B, MAP6,
CRMP1, PHF10, SEZ6L, PAK5, WDCP, DPYSL5, PKIA, EFS, TMEM169, CTNND2, RP3-403A15.5, DCLK2, USPL1, ACTL6B, FXYD6, ZKSCAN7, IQCB1, LSM11, LRRN3, DCLK1, GRIA2, MLLT10, SOX2, DTX4, RALGPS1,
TCEAL7, KIF5C, CDK5R1, DMTF1, GSTA4, HMGN3, FGFBP3, XPR1, JAKMIP2, SSBP3, AASDHPPT, GTF2IP1, MLLT11, HNRNPDL, MARK1, CUX2, CELF3, LYSMD4, YTHDC1, SLC4A8, POGZ, FNDC5, RND2, EIF4A2, CXXC4,
SEMA6A, ZNF10, ASTN1, NPR2, ZNF84, CLK1, NOVA2, VASH2, NREP, TMEM35A, ZNF3, CASTOR3P, GDAP1, NRCAM, SEPTIN3, TRIM52, TADA1, CCNA1, CASD1, CHTOP, UBE2E3, ZNF711, ZNF662, PRKAR2B, SVBP,
ARGLU1, APBB3, ARK2C, CCDC112, IP6K2, FAM219B, NALF2, NKAPD1, ZCCHC12, ANP32A, SMIM18, ULK2, RPL22, WDR19, PTMA, RP11-96L14.8, CDH20, SLC7A3, GNG2, SETDB1, SATB1, SLC25A27, TSPYL4, RBM22, METTL3,
ZNF300, RTN1, CADM3, STOX2, PDIK1L, PRKRA, ZNF608, ZBTB26, SEMA6D, ACVR1B, COPG2, DLG3, ZNF821, NBPF12, ZIK1, RTL5, ARHGEF7, ZKSCAN2, CACNG4, SF3B1, KLHL7, CCNT2, NSG2, TOP2B, BCL9,
ZNF248, SENP7, SESTD1, B3GALNT1, MAGEE2, MATR3, DCAF8, NCAM1, EPC2, CYP2C8, HNRNPA1, MTERF4, SRSF5, MARCKSL1, GABBR1, COA5, MARCHF8, RP5-981L23.2, CTD-3018O17.5, CNR1, PURG, TOX, PNISR, TAC1, PSD2,
PLEKHA8, GPBP1, FNBP1L, COX20, MSANTD3-TMEFF1, NES, CSRNP2, TUBA1A, PCDHB15, CRBN, TMSB15A, PCGF3, MED4, DHX9, CNIH2, LANCL2, BRINP2, FUBP1, NR2E1, PLCH1, GLCCI1, YPEL1, DNMT3A, DCTN4, KLHDC8A,
PARP6, NUDT11, RBM5, AP4B1, SLC16A9, RSRC2, FAM184A, SHISA7, ZNF781, STMN4, PBX2, ZDHHC17, NUDT3, PAX6, ZNF521, CBFA2T3, EML1, HNRNPA1L2, ING4, RAB2B, PTPRD, ZIC2, SALL2, INA, NR2C1,
ANKRD46, HSF2, PRP4K, GOLGA6L9, SMARCAD1, PDE7A, EPB41, CRACD, TAF11, ZKSCAN8, NKAIN1, TNKS, TIA1, ZIC3, C9orf72, TUBB2B, LZTFL1, ZNF32, CENPV, ELAVL3, LUC7L3, ZMAT1, GPM6A, PJA1, DYNC1I2,
DACH2, CXCR4, RBM6, BARHL2, MSI1, ZBTB5, NWD2, MACROH2A1, NCAN, FSTL4, GRIP1, FOXN4, TTC14, MYT1, GPR173, HMGN2P15, SPIN3, OGA, ZNF354C, PCDH19, CALM2, PAN2, KLHDC2, CELF2, AGAP4

Transcription factor: ZNF512 (zinc finger protein 512)
